GO term: endoplasmic reticulum organization
Species: Candida parapsilosis CDC317
Database: Gene Ontology annotations
Description: A process that is carried out at the cellular level which results in the assembly, arrangement of constituent parts, or disassembly of the endoplasmic reticulum.
Identifier: GO:0007029
Synonyms: endoplasmic reticulum organisation; ER organisation
Parent terms: is a organelle organization; part of endomembrane system organization
Child terms with annotated genes: protein insertion into ER membrane (2); endoplasmic reticulum tubular network organization (3); endoplasmic reticulum membrane organization (2)
Aspect: biological process
Evidence codes: IEA electronic annotation

Genes annotated directly (1):
- SMP2 (phosphatidate phosphatase): acts upstream of or within, IEA

Further genes annotated to more specific terms (5):
- CPAR2_805730 (uncharacterized protein)
- CPAR2_100410 (uncharacterized protein)
- CPAR2_107070 (nucleoporin)
- CPAR2_602790 (uncharacterized protein)
- CPAR2_102720 (uncharacterized protein)
